# amino-acid betaine transport

Organism: Bos taurus
Source: Gene Ontology annotations
Aspect: biological process
Evidence codes: IEA electronic annotation

The directed movement of betaine, the N-trimethyl derivative of an amino acid, into, out of or within a cell, or between cells, by means of some agent such as a transporter or pore.

Genes annotated directly (1):
- SLC22A15 (solute carrier family 22 member 15): involved in, IEA

Further genes annotated to more specific terms (6):
SLC7A6, SLC22A5, SLC16A9, SLC22A1, SLC22A16, SLC22A4

Identifier: GO:0015838
Synonyms: betaine transport
Parent terms: is a quaternary ammonium group transport; is a modified amino acid transport
Child terms with annotated genes: carnitine transport (5); glycine betaine transport (1)
